microRNA family: miR-873-5p.2 (seed GCAGGAA)
Species: Homo sapiens
Database: TargetScanHuman 8.0
Description: Members: hsa-miR-873-5p.2 UGCAGGAACUUGUGAGUCUCC
Method: default predictions from seed matches in 3' UTRs; a lower score predicts stronger repression

Cumulative weighted context++ score -0.4 or lower (49):
- AAK1 (AP2 associated kinase 1)
- ABHD14B (abhydrolase domain containing 14B)
- AK4 (adenylate kinase 4)
- ANKRD34A (ankyrin repeat domain 34A)
- ATG9B (autophagy related 9B)
- BECN1 (beclin 1)
- C1orf226 (chromosome 1 open reading frame 226)
- CCDC9B (coiled-coil domain containing 9B)
- CDIN1 (CDAN1 interacting nuclease 1)
- CELSR2 (cadherin EGF LAG seven-pass G-type receptor 2)
- CHCHD5 (coiled-coil-helix-coiled-coil-helix domain containing 5)
- CREBZF (CREB/ATF bZIP transcription factor)
- DBNDD1 (dysbindin domain containing 1)
- DIRAS1 (DIRAS family GTPase 1)
- DIRAS2 (DIRAS family GTPase 2)
- DIRAS3 (DIRAS family GTPase 3)
- FGF17 (fibroblast growth factor 17)
- GLOD5 (glyoxalase domain containing 5)
- GRAPL (GRB2 related adaptor protein like)
- GRIK1-AS2 (GRIK1 antisense RNA 2)
- GRIN2B (glutamate ionotropic receptor NMDA type subunit 2B)
- HIF1AN (hypoxia inducible factor 1 subunit alpha inhibitor)
- KCNB1 (potassium voltage-gated channel subfamily B member 1)
- MAX (MYC associated transcriptional regulator X)
- NAALADL1 (N-acetylated alpha-linked acidic dipeptidase like 1)
- NBR1 (NBR1 autophagy cargo receptor)
- NDFIP1 (Nedd4 family interacting protein 1)
- NFIX (nuclear factor I X)
- NPLOC4 (NPL4 homolog, ubiquitin recognition factor)
- NUDT8 (nudix hydrolase 8)
- PLA2G2E (phospholipase A2 group IIE)
- RAB1B (RAB1B, member RAS oncogene family)
- RNF150 (ring finger protein 150)
- RP11-122A3.2
- RRAGD (Ras related GTP binding D)
- SNTG2 (syntrophin gamma 2)
- STK40 (serine/threonine kinase 40)
- TCEA1 (transcription elongation factor A1)
- TEAD1 (TEA domain transcription factor 1)
- THRA (thyroid hormone receptor alpha)
- TMBIM4 (transmembrane BAX inhibitor motif containing 4)
- TOR2A (torsin family 2 member A)
- TRPA1 (transient receptor potential cation channel subfamily A member 1)
- TSGA13 (testis specific 13)
- UBE2G1 (ubiquitin conjugating enzyme E2 G1)
- UBE2W (ubiquitin conjugating enzyme E2 W)
- VPS28 (VPS28 subunit of ESCRT-I)
- VPS45 (vacuolar protein sorting 45 homolog)
- WNT2B (Wnt family member 2B)

Score from -0.4 to -0.2 (154):
AADACL3, ADGRG1, ADNP2, AKR7A2, AP5S1, ARID2, ARL4C, ASPH, BCL7A, BHLHA15, BLTP1, BRSK2, CAMLG, CBLN3, CCDC74A, CCDC80, CDK8, CDYL2, CEMIP, CENPA, CENPS-CORT, CEP41, CGNL1, CHIC1, CHRM3,
CHST11, CHSY1, CHTF8, CLPS, CTTNBP2NL, CYP2W1, DDHD2, DDI2, DNAH10OS, DRGX, DUSP16, EED, ELMOD1, ERI1, ERMP1, ESYT1, EXO5, FAM53C, FASTK, FLOT2, FOXM1, GALNTL6, GATA4, GDPD5, GLI3,
GMFB, GRIN2A, HAPSTR1, HAUS5, HMG20B, HMOX1, HOOK3, ITGA10, JAM2, KIF24, KLHL3, LACC1, LARP4B, LETMD1, LIN28A, LINC02898, MAP1B, MIF4GD, MRM2, MXI1, MYADM, NAA50, NAB2, NDUFS7, NFAT5,
NFATC2, NKIRAS2, NOS1AP, NOVA1, NPAS3, NPEPPS, NRXN3, NT5DC3, NXF1, PARP6, PARVA, PCDH1, PCGF5, PELI3, PEX19, PHYHIP, PIGU, PITPNM3, PLPP4, POLR3C, PPP1R3D, PRICKLE2, PSMC3IP, PTGES3L, PTPN11,
RASSF4, RCOR1, RERG, RNF207, RORB, RP11-73M18.2, RYBP, SACK1D, SARM1, SCRN1, SERTAD2, SLC19A2, SLC20A1, SLC24A2, SLC24A4, SLC25A39, SLC7A1, SMARCD1, SMUG1, SNX1, SNX12, SORD, SPATA31H1, SPATC1, SPOCK1,
SPRY3, SSBP2, ST8SIA2, STK16, SYNCRIP, SYNPO, TBC1D20, TDRKH, TERT, TFR2, TIMELESS, TMT1A, TNFRSF13C, TNRC6B, TRIM44, TSHZ1, TSPAN9, TYRO3, UBXN4, USP15, VAMP2, WNK2, WSCD2, YIPF5, YWHAE,
ZBTB47, ZC3H12C, ZDHHC18, ZNF333

Score weaker than -0.2, or not scored (314):
RILPL1, TMEM259, ST3GAL2, INO80, CRACD, DYNLL2, OGT, RAPGEF1, PISD, RAB3B, MDGA1, SIX1, C8orf82, TMEM184B, SLC16A3, BEND4, KDM2A, AKAP1, TCF19, SYT3, PAFAH1B2, CCR7, SFMBT1, RORA, AVL9,
TSHZ2, ZBTB41, SLC6A6, NUFIP2, ADGRL1, SH2D4B, DGCR2, DSTYK, CADM3, KANSL1, RGP1, ATXN1, CIC, VAPA, ZNF609, WT1, VAT1, FTO, KCNA1, NPAS1, SYN1, NDOR1, UROS, MT1A, PCSK5,
BICRA, TRIM13, GPC4, FGB, LIPT2, MRS2, CTDSPL2, GID4, CD47, PSMD9, DGKH, RNF217, GPRIN3, GPR137C, KDM3B, CAND1, NRIP1, GPR55, LRRC75A, RANBP2, BORCS5, AHCYL2, CFL1, MATR3, SRRM4,
ITPRIP, DDR2, MTF2, MIGA2, STEAP3, SETD1A, RAD9B, NHSL1, TMEM91, ANKFY1, EFTUD2, CRISPLD1, MYO19, ZBTB40, DGKG, SLC4A4, DNAJB1, ARMCX3, SLC33A1, ZNF436-AS1, SNX33, CCDC180, RIMS3, ICAM1, SRSF1,
PRELP, CKAP2L, AL163636.6, HNRNPK, RRAGC, FBXO42, H2AJ, SLC48A1, HDAC5, MFHAS1, MEGF9, ASL, RPUSD1, IRS1, MTHFD1L, MOG, PTAR1, SLC25A26, CNIH4, ARFGEF1, IST1, STAT5B, SRRM3, ZFHX3, ANK3,
MFF, CCDC149, OPHN1, PPP1R9A, CPNE2, REPS2, CAMK1D, SLC8A3, RAB11FIP1, CELSR3, PEG10, DNAJC15, NLK, PRKAR2A, CDAN1, UBN2, SUSD6, SRRD, TENM1, BCL9L, TBC1D2B, KCNK17, TNIK, RNF43, IGF2R,
SERAC1, GON4L, FBXO11, CYP26B1, PIK3CB, HTT, ATG7, ZIC5, ITK, SH3D19, LHX4, RBM3, FGF1, MAPK1, TMEM150A, RALGPS2, ALAD, CYP2B6, SMIM12, SMPD4, SAP30L, TRIOBP, TANC2, TAF7L, DDX19B,
SSH1, ITGB3, KAT7, SEMA4F, AL590822.1, KIAA1671, WDR26, LURAP1, DOK4, SSTR1, MTDH, LRRC14, ATP1B2, ANXA11, CADM1, CEBPA, SLC8A1, TGFB1, PAK4, SUPT6H, ETV5, CTBP2, PRKD2, MEF2C, CNTD1,
AIRE, PTAFR, SFPQ, LPGAT1, GDNF, PRR14L, SUV39H2, SRGAP1, NCKAP1L, GATAD2B, AZIN1, HECW1, CREBRF, NLRP1, LIFR, OLFML2A, PHF19, PAPPA, HSPA4L, PDS5A, WNT8B, ZNF507, METTL8, ADCY6, OTUD7A,
CNTN4, CPLX1, CSMD2, RAD51D, DYRK1A, HEG1, TAB3, SYT7, FHL1, XAF1, CLMP, NIBAN1, CYRIB, ESS2, HDGF, KIAA1549, PSD4, TRAF6, TMCC3, TNFRSF1B, MYO18A, TUBB6, COBLL1, TBC1D15, BMP8B,
FTCD, CCDC120, LMAN2, NIPA1, TRAF3, RAD54L2, DLG3, PCDH17, MBD1, MSL2, PHEX, SLC9A6, PBX1, SH3KBP1, FBXW11, PSD3, PGM2L1, MYEF2, NSUN4, COL4A4, CDK16, CENPP, XIAP, PRKG1, LUZP1,
APPBP2, UQCC2, CELF1, AHSA2P, LTB4R, ZMYND10, LAMC1, SLC39A13, SLC9A7, CELF6, STAT1, DENND6B, MARK4, CPLX3, ABCB9, RIMS4, POU2F1, KDM6B, DGKI, PEG3, NKD1, KPNA3, DSE, EPHA7, GPR180,
OSBPL10, ZBTB34, EPB41L1, ARHGAP31, PHKB, ORAI3, KLHL29, CCDC171, RTN3, PACS1, PER2, EZH1, HLF, LRRC4
